Disease: impotence
Species: Mus musculus
Database: Alliance of Genome Resources disease annotations
Description: A sexual dysfunction that is characterized by persistent or recurrent inability to achieve or to maintain an erection during sexual activity.
Identifier: DOID:1875
Synonyms: erectile dysfunction; male impotence; male sexual impotence; sexual impotence
Parent terms: is a sexual dysfunction
Child terms with annotated genes: vasculogenic impotence (4)
Evidence codes: IEA electronic annotation; TAS traceable author statement

Associated genes (38):
- Adamtsl2 (ADAMTS-like 2): implicated, TAS (Adamtsl2<stb>) PMID:3593827
- Ager (advanced glycosylation end product-specific receptor): implicated via orthology, IEA based on Ager (Rno)
- Agt (angiotensinogen): implicated via orthology, IEA based on Agt (Rno)
- Akt1 (Akt serine/threonine kinase 1): implicated via orthology, IEA based on Akt1 (Rno)
- Bad (BCL2-associated agonist of cell death): implicated via orthology, IEA based on Bad (Rno)
- Bax (BCL2-associated X protein): marker via orthology, IEA based on Bax (Rno)
- Bcl2 (B cell leukemia/lymphoma 2): implicated via orthology, IEA based on Bcl2 (Rno)
- Bcl2l1 (BCL2-like 1): implicated via orthology, IEA based on Bcl2l1 (Rno)
- Casp3 (caspase 3): marker via orthology, IEA based on Casp3 (Rno)
- Ccnd1 (cyclin D1): marker via orthology, IEA based on Ccnd1 (Rno)
- Ccnd2 (cyclin D2): marker via orthology, IEA based on Ccnd2 (Rno)
- Cfl1 (cofilin 1, non-muscle): marker via orthology, IEA based on Cfl1 (Rno)
- Cnr1 (cannabinoid receptor 1): implicated via orthology, IEA based on Cnr1 (Rno)
- Dynll1 (dynein light chain LC8-type 1): implicated via orthology, IEA based on Dynll1 (Rno)
- Edn1 (endothelin 1): marker via orthology, IEA based on Edn1 (Rno)
- Ednra (endothelin receptor type A): marker via orthology, IEA based on Ednra (Rno)
- Fabp4 (fatty acid binding protein 4, adipocyte): marker via orthology, IEA based on Fabp4 (Rno)
- Fgf2 (fibroblast growth factor 2): implicated via orthology, IEA based on FGF2 (Hsa)
- Gja1 (gap junction protein, alpha 1): marker via orthology, IEA based on Gja1 (Rno)
- Grk2 (G protein-coupled receptor kinase 2): implicated via orthology, IEA based on Grk2 (Rno)
- Hdac3 (histone deacetylase 3): marker via orthology, IEA based on Hdac3 (Rno)
- Hdac4 (histone deacetylase 4): marker via orthology, IEA based on HDAC4 (Hsa)
- Igfbp3 (insulin-like growth factor binding protein 3): implicated via orthology, IEA based on Igfbp3 (Rno)
- Il6 (interleukin 6): implicated via orthology, IEA based on Il6 (Rno)
- Kdr (kinase insert domain protein receptor): marker via orthology, IEA based on Kdr (Rno)
- Mcam (melanoma cell adhesion molecule): marker via orthology, IEA based on Mcam (Rno)
- Nos1 (nitric oxide synthase 1, neuronal): implicated via orthology, IEA based on Nos1 (Rno)
- Nos2 (nitric oxide synthase 2, inducible): marker via orthology, IEA based on Nos2 (Rno)
- Nos3 (nitric oxide synthase 3, endothelial cell): marker via orthology, IEA based on Nos3 (Rno)
- P2ry1 (purinergic receptor P2Y, G-protein coupled 1): implicated via orthology, IEA based on P2ry1 (Rno)
- P2ry2 (purinergic receptor P2Y, G-protein coupled 2): implicated via orthology, IEA based on P2ry2 (Rno)
- Pde5a (phosphodiesterase 5A, cGMP-specific): implicated via orthology, IEA based on Pde5a (Rno)
- Prkg1 (protein kinase, cGMP-dependent, type I): marker via orthology, IEA based on Prkg1 (Rno)
- Sirt1 (sirtuin 1): marker via orthology, IEA based on Sirt1 (Rno)
- Tgfb1 (transforming growth factor, beta 1): marker via orthology, IEA based on Tgfb1 (Rno)
- Thbd (thrombomodulin): marker via orthology, IEA based on THBD (Hsa)
- Tnf (tumor necrosis factor): marker via orthology, IEA based on Tnf (Rno)
- Xrcc1 (X-ray repair complementing 1): implicated via orthology, IEA based on XRCC1 (Hsa)

Further genes annotated to more specific terms (3):
- Angpt2 (angiopoietin 2)
- Apod (apolipoprotein D)
- Tgfbr2 (transforming growth factor, beta receptor II)
